MPO Gene-Phenotype Associations
Organism: Mus musculus (genes given as human orthologs)
Source: Harmonizome
observed phenotypes of transgenic mice collected from mouse phenotyping studies

sphingomyelinosis: NPC1
hypergranulosis: AHR, CTSV, HR, TTC7A
  increased thickness of the granular layer of the epidermis (Mammalian Phenotype Ontology, MP_0009600)
proctitis: LTBP4, TGFB1
  Proctitis is an inflammation of the rectum. (Experimental Factor Ontology, EFO_0005628)
hypervolemia: AGTRAP, KLF3, SCNN1B, TGFB1
  An increase in the amount of intravascular fluid, particularly in the volume of the circulating blood. (Human Phenotype Ontology, HP_0011105)
microstomia: NDST1, SATB2, TWSG1
  Distance between the commissures of the mouth more than 2 SD below the mean. Alternatively, an apparently decreased width of the oral aperture (subjective). (Human Phenotype Ontology, HP_0000160)
acephaly: DCTN5, LHX1, OTX2
  congenital absence of the head (Mammalian Phenotype Ontology, MP_0009579)
parthenogenesis: MOS
  development of an egg into a diploid embryo without being fertilized (Mammalian Phenotype Ontology, MP_0009443)
weaving: GRID2, KCNJ6, LTN1, WNT1
  momentary, slow motions of the whole body from side to side sometimes followed by a sudden drop from an erect position (Mammalian Phenotype Ontology, MP_0008913)
adipsia: HAX1
  failure to drink (Mammalian Phenotype Ontology, MP_0001428)
pyuria: SCARF1
pyelitis: SLC12A1
hyperchlorhydria: IL18, SST
  increased hydrochloric acid content of the gastric secretions (Mammalian Phenotype Ontology, MP_0008002)
anuria: AGA, ILK, MAFB, MYH11, NMNAT2, PODXL
hypermyelination: CCR10, CNTNAP1, DDIT4, EPB41L3
  increased myelin formation in a myelin sheath over all or part of an axon or fiber tract, usually resulting in a thicker myelin sheath (Mammalian Phenotype Ontology, MP_0010050)
aortitis: FBN1, IFNGR1, IL1RN, TIMP3
ischuria: ID2, MYH11, NAGLU, NEU1
belted: ADAMTS20, KIT, LMX1A
  the appearance of a stripe of white fur around the circumference of the abdomen (Mammalian Phenotype Ontology, MP_0002671)
hypodipsia: MMP17
  abnormally diminished thirst with a consequential reduction of fluid intake; often related to dysfunction of the thirst osmoreceptor in the anterior hypothalamus (Mammalian Phenotype Ontology, MP_0011737)
bruising: COL4A1, LUM, PROC, PROS1, RASA3, SCG5
  an injury to biological tissue in which the capillaries are damaged, allowing blood to seep into the surrounding tissue; it should not be confused with ecchymosis, though the terms are related (Mammalian Phenotype Ontology, MP_0009275)
proboscis: COL2A1, FAT1, NDST1, PGAP1
  1: The trunk of an elephant; also: any long flexible snout. 2: Any of various elongated or extensible tubular processes as the sucking organ of a butterfly of the oral region of an invertebrate. (BRENDA Tissue and Enzyme Source Ontology, BTO_0001117)
acantholysis: DSC1, DSG3, JUP
  The loss of intercellular connections, such as desmosomes, resulting in loss of cohesion between keratinocytes. (Human Phenotype Ontology, HP_0100792)
hyperdipsia: AGRP, CHRM5
  intense thirst that is relatively temporary (Mammalian Phenotype Ontology, MP_0005111)
symblepharon: SPNS2
  A partial or complete adhesion of the palpebral conjunctiva of the eyelid to the bulbar conjunctiva of the eyeball. (Human Phenotype Ontology, HP_0430007)
hyperresponsive: E2F4, GABRA1, GABRB3, GPHN, HTT, MAOA
  increased reaction to touch (Mammalian Phenotype Ontology, MP_0001400)
jumpy: GRIA2, GRIN2A, MCOLN3
  marked by fitful, jerky movements (Mammalian Phenotype Ontology, MP_0001401)
chylothorax: EFNB2, ELK3, ITGA9, PROX1
  Accumulation of excessive amounts of lymphatic fluid (chyle) in the pleural cavity. (Human Phenotype Ontology, HP_0010310)
hyperpituitarism: SYTL4
visceromegaly: SPTBN1, STK11
  Abnormal increased size of the viscera of the abdomen. (Human Phenotype Ontology, HP_0003271)
oligohydramnios: RET
  A placenta disease that is characterized by a deficiency of amniotic fluid sometimes resulting in an embryonic defect through adherence between embryo and amnion. (Human Disease Ontology, DOID_12215)
aspartylglucosaminuria: AGA
  OMIM mapping confirmed by DO. [SN]. (Human Disease Ontology, DOID_0050461)
